Organism: Homo sapiens
Source: Harmonizome dataset DisGeNET Gene-Disease Associations
Set type: disease
Association: gene-disease associations curated from genetic association studies
Measurement: genetic association by data aggregation from genome-wide association and other genetic association studies

Genes (7):
ACTB, FKRP, SGCA, CFTR, DMD, ACE, BEST1

Gene set: Duchenne Or Becker Muscular Dystrophy
Link: https://www.disgenet.org/browser/0/1/0/C4554215
